Disease: Blister
Species: Homo sapiens
Database: Rat Genome Database disease ontology annotations
Description: Visible accumulations of fluid within or beneath the epidermis.
Identifier: DOID:9008110
Synonyms: Bleb; Blebs; Blisters; Bulla; Bullae; Bullous Lesion
Parent terms: is a vesiculobullous skin disease; is a Anatomical Pathological Conditions
Child terms with annotated genes: Kindler syndrome (1); Hypotrichosis and Recurrent Skin Vesicles (1); BLISTERING, ACANTHOLYTIC, OF ORAL AND LARYNGEAL MUCOSA (1)
Evidence codes: EXP inferred from experiment; IEP expression pattern

Genes annotated directly (2):
- ADAM17 (ADAM metallopeptidase domain 17): EXP from CTD PMID:19167455
- ANXA1 (annexin A1): IEP PMID:10331485

Further genes annotated to more specific terms (3):
- DSG3 (desmoglein 3)
- FERMT1 (FERM domain containing kindlin 1)
- DSC3 (desmocollin 3)
